Structure: floor plate rhombomere 3
Species: Danio rerio
Database: Alliance of Genome Resources curated wild-type expression
Description: Floor plate that is part of the rhombomere 3.
Identifier: ZFA:0000888
Synonyms: floor plate r3; floorplate r3
Parent terms: is a anatomical entity; is a multi-tissue structure; part of rhombomere 3; part of floor plate rhombomere region
Aspect: zebrafish anatomy

Genes expressed here (5):
- sb:cb101 (sb:cb101): (Segmentation:14-19 somites, RNA in situ)
- rfx2 (regulatory factor X, 2 (influences HLA class II expression)): (Segmentation:14-19 somites, RNA in situ)
- rap1b (RAP1B, member of RAS oncogene family): (Pharyngula:High-pec, RNA in situ); (Hatching:Long-pec, RNA in situ)
- nr4a2b (nuclear receptor subfamily 4, group A, member 2b): (Segmentation:26+ somites, RNA in situ) PMID:18822380
- fgf8a (fibroblast growth factor 8a): (Segmentation:14-19 somites, RNA in situ)
